Transcription factor: HES3 (hes family bHLH transcription factor 3)
Species: Homo sapiens
Database: ChEA3 tissue library, prostate
Content: genes co-expressed with the factor in samples of this tissue

Co-expressed genes (300):
RP11-137D19.1, S100A7P3, REXO1L6P, TRBJ2-1, IGHVIII-82, RP5-1014O16.10, IGLVI-20, RP11-169E6.3, TRBV5-2, FGFR1OP2P1, AE000660.21, OR10G5P, AC053503.2, RP11-617O8.1, RP11-536P16.4, RP11-700E23.3, RP11-79C6.1, RP11-285A15.1, KB-288A10.19, HCG19P, RP1-90J4.2, RP13-77O11.11, AP000567.27, KRTAP21-3, RP11-575M4.1,
RP11-111F5.1, IGLJ4, RP11-31A23.1, VN1R105P, RP11-407A16.8, RP13-526J3.1, SMCO4P1, TRAJ57, SLC25A1P2, IGHV8-51-1, TRDJ4, AC018892.8, AC027124.3, RP4-608O15.4, RP11-536P16.8, RP5-1193P9.4, RP11-552E4.5, MTCO1P56, CTD-2230M5.1, DEFB114, AC012306.2, AC013442.1, RP11-408E5.8, IGKV1D-32, RP11-386D6.3,
IGKV3D-34, AC097463.2, RP11-19P22.3, GAPDHP57, IGHD2-8, RP11-790L1.3, RP1-107N3.2, AL133475.1, RP13-77O11.12, RP11-429G17.2, RP4-668E10.3, RP11-144A16.5, IGHD2-2, RP11-22K10.1, XXBAC-BPG299F13.15, RP11-483E23.7, IGHVIII-67-2, RPS29P25, RP11-561G1.3, RP11-432M8.21, RP11-693N9.1, AE000659.41, AC062016.1, RPS28P1, MICG,
RP11-42I10.3, RP11-44I10.5, RP11-651H2.1, RP11-272G22.1, AC007322.5, RP11-299H22.4, AC063956.1, AC063956.2, IGHD2-15, AC137675.1, AC010518.3, RP6-166C19.16, RP11-56L13.6, AC090955.5, RP11-390C19.1, AC087651.1, RP11-552J9.13, RP11-323C15.1, RP1-85D24.4, PPBPP1, RP11-323K10.1, RP11-12K11.1, REXO1L5P, RP11-366N18.5, RPL22P5,
CT47A10, CT47A2, CT47A3, CT47A4, CT47A5, CT47A8, CT47A9, RP1-197O17.3, GPM6BP3, AC005042.1, AC006499.9, AC008622.1, AC010518.2, AC011380.1, AC012363.1, AC016734.1, AC018902.1, AC022210.1, AC026449.1, AC055866.1, AC069499.1, AC073130.2, AC104581.1, AC105009.1, AC126407.1,
AL049872.1, AL135842.1, AL138751.1, AL158839.1, AL356135.1, AP001888.1, CH17-184J24.2, CR759815.1, CR847794.1, CTD-2057D4.2, DASS-397D15.5, GU182339.6, GU182343.5, GU182343.7, GU182351.11, GU182351.6, GU182352.6, GU182354.3, GU182354.5, GU182358.3, HLA-N, IGHD1-1, IGHD1-14, IGHD1-20, IGHD1-26,
IGHD1-7, IGHD1OR15-1A, IGHD1OR15-1B, IGHD2-21, IGHD3-22, IGHD4-11, IGHD4-17, IGHD4-23, IGHD4-4, IGHD4OR15-4A, IGHD4OR15-4B, IGHD5-12, IGHD5-18, IGHD5-24, IGHD5-5, IGHD5OR15-5A, IGHD5OR15-5B, IGHD6-13, IGHD6-19, IGHD6-25, IGHD6-6, IGHD7-27, IGHV1OR16-2, IGHVIII-22-2, KRTAP9-11P,
NMTRS-TGA3-1, RP1-66C13.2, RP11-145M9.2, RP11-147B8.3, RP11-157B13.10, RP11-23E10.5, RP11-324E6.8, RP11-395E19.5, RP11-467N20.8, RP11-564H18.1, RP11-586K12.7, RP5-1174J21.1, RP6-166C19.17, RP6-166C19.18, RP6-166C19.20, RP6-166C19.23, TEX28P1, TEX28P2, TRBD1, TRDD1, TRDD2, TRDD3, TRIM60P10Y, WI2-1043J20.1, XXBAC-BCX105G6.11,
RP6-166C19.12, RP6-166C19.13, RP6-166C19.15, RP6-166C19.19, RP6-166C19.21, CH17-184J24.5, TSPY16P, RP11-295P22.3, RP11-529J17.5, RP11-441G8.1, IGHVII-67-1, IGHVIII-25-1, ARAFP3, PNPLA4P1, RP11-1437A8.2, RP11-2P2.1, BRK1P2, RP11-626K17.2, AC008746.9, IGKV3-25, MTND3P24, RP11-373F14.1, USP9YP24, AC008641.1, ELOCP4,
TRMT112P1, RP11-139F9.1, LL22NC03-48A11.14, AC006445.1, CTD-3216D2.4, CYP2C60P, RP11-492L8.1, RP1-142O9.2, OR5BM1P, AC010086.5, TRDJ1, RP11-811J10.1, RP1-269O5.3, RP11-390F10.3, RP11-373F14.2, MRPS5P3, CTD-2200P10.3, RAB28P1, AC078974.2, RP11-576N17.6, RP11-284H12.1, RP11-782K4.1, DEFB117, AC006335.10, NDUFA5P7,
RP6-14C6.3, SNRPGP7, AC010154.2, ABC9-43961700F1.1, RP13-483F6.2, RP4-655C5.7, IGLVIV-64, GS1-345D13.1, CTD-2579N5.4, LCE3B, RAC1P8, RPL12P46, RP11-485B17.12, DEFB133, OR8I4P, REXO1L9P, RP1-66C13.1, AC073987.2, PDCL2P2, RP11-213N20.1, KRT19P6, RP11-338I24.1, KRT18P53, RPS29P28, RP11-529A4.5,
RP11-275N1.3, RP1-197J16.1, AC017019.1, SIGLEC26P, RP11-726G23.6, AC005042.3, RP11-774G5.1, MTCYBP6, RP11-813B8.2, GU182357.6, TSPY24P, DEFB116, IGLV10-67, CYP3A137P, AL162426.1, UBE2V1P10, RP11-105L10.1, RP11-419C5.3, KRTAP19-4, RP11-467N20.6, RP11-552E4.4, RP11-160K17.1, RP11-598G2.1, RP1-37N7.7, RP11-435I10.6
